Organism: Mus musculus
Source: miEAA, GO Annotations indirect mature

microRNAs (15):
mmu-miR-124-3p, mmu-miR-129-1-3p, mmu-miR-129-2-3p, mmu-miR-129-5p, mmu-miR-1896, mmu-miR-201-5p, mmu-miR-29a-3p, mmu-miR-3064-5p, mmu-miR-3085-3p, mmu-miR-342-3p, mmu-miR-433-3p, mmu-miR-465a-5p, mmu-miR-465b-5p, mmu-miR-465c-5p, mmu-miR-877-5p

microRNA set: cellular response to bacterial lipopeptide (GO:0071221)
